Late effects of cerebrovascular disease
Homo sapiens, Enrichr library PheWeb 2019

Set type: genes mapped to variants associated with a trait
Resource: http://pheweb.sph.umich.edu/

Genes (18):
AKR1C3, BANP, CALCOCO2, CNTNAP5, CSMD1, DLGAP1, MIR9-1HG, NBAS, NXPH1, RALYL, REG3G, RP11-166B2.1, RSL1D1, SDK2, SEMA3D, SHANK2, TDRD3, TEX36
